Organism: Rattus norvegicus
Source: Rat Genome Database, Mammalian Phenotype annotations

Genes whose perturbation gives this phenotype (2):
- Lepr (leptin receptor): PMID:26537785
- Lrp5 (LDL receptor related protein 5): PMID:32833527

Phenotype: increased bone trabecular spacing
increase in the amount of space between trabeculae in cancellous bone
Identifier: MP:0013630
Parent terms: is a abnormal bone trabecular spacing
